nucleoside monophosphate kinase activity
Canis lupus familiaris, Gene Ontology annotations

Catalysis of the reaction: a ribonucleoside 5'-phosphate + ATP = a ribonucleoside 5'-diphosphate + ADP.

Identifier: GO:0050145
Synonyms: nucleoside-phosphate kinase activity
Parent terms: is a phosphotransferase activity, phosphate group as acceptor; is a nucleobase-containing compound kinase activity
Child terms with annotated genes: AMP kinase activity (14); GMP kinase activity (2); UMP kinase activity (3); CMP kinase activity (1)
Aspect: molecular function
Evidence codes: IEA electronic annotation

Genes annotated directly: enables, IEA (5):
- AK1 (adenylate kinase 1)
- AK4 (adenylate kinase 4)
- CMPK1 (cytidine/uridine monophosphate kinase 1)
- CMPK2 (cytidine/uridine monophosphate kinase 2)
- GUK1 (guanylate kinase 1)

Further genes annotated to more specific terms (13):
- AK3 (adenylate kinase 3)
- LRGUK (leucine rich repeats and guanylate kinase domain containing)
- AK5 (adenylate kinase 5)
- AK2 (adenylate kinase 2)
- LOC611724 (adenylate kinase isoenzyme 1)
- AK7 (adenylate kinase 7)
- AK6 (adenylate kinase 6)
- A0A8I3PSY6
- LOC102157398 (GTP:AMP phosphotransferase AK3, mitochondrial-like)
- A0A8I3S4R2
- AK8 (adenylate kinase 8)
- A0A8I3NNM6
- A0A8I3NAJ9
